# coreceptor-mediated virion attachment to host cell (GO:0046814)

Organism: Homo sapiens
Source: miEAA, GO Annotations indirect mature

microRNAs (3):
- hsa-miR-218-5p
- hsa-miR-320a-3p
- hsa-miR-335-5p
